PID_IGF1_PATHWAY
Rattus norvegicus, MSigDB C2, Enrichment Map gene sets

Note: members projected from human orthologs

Genes (27):
- Akt1 (AKT serine/threonine kinase 1)
- Bad (BCL2-associated agonist of cell death)
- Bcar1 (BCAR1 scaffold protein, Cas family member)
- Crk (CRK proto-oncogene, adaptor protein)
- Crkl (CRK like proto-oncogene, adaptor protein)
- Grb10 (growth factor receptor bound protein 10)
- Grb2 (growth factor receptor bound protein 2)
- Hras (HRas proto-oncogene, GTPase)
- Igf1r (insulin-like growth factor 1 receptor)
- Irs1 (insulin receptor substrate 1)
- Irs2 (insulin receptor substrate 2)
- Nck2 (NCK adaptor protein 2)
- Pdpk1 (3-phosphoinositide dependent protein kinase-1)
- Pik3r1 (phosphoinositide-3-kinase regulatory subunit 1)
- Prkcd (protein kinase C, delta)
- Prkcz (protein kinase C, zeta)
- Prkd1 (protein kinase D1)
- Ptk2 (protein tyrosine kinase 2)
- Ptpn1 (protein tyrosine phosphatase, non-receptor type 1)
- Ptpn11 (protein tyrosine phosphatase, non-receptor type 11)
- Pxn (paxillin)
- Rack1 (receptor for activated C kinase 1)
- Raf1 (Raf-1 proto-oncogene, serine/threonine kinase)
- Shc1 (SHC adaptor protein 1)
- Sos1 (SOS Ras/Rac guanine nucleotide exchange factor 1)
- Ywhae (tyrosine 3-monooxygenase/tryptophan 5-monooxygenase activation protein, epsilon)
- Ywhaz (tyrosine 3-monooxygenase/tryptophan 5-monooxygenase activation protein, zeta)
